Organism: Sus scrofa
Source: Gene Ontology annotations
Aspect: molecular function
Evidence codes: IEA electronic annotation

Genes annotated directly (3):
- RCC1 (regulator of chromosome condensation 1): enables, IEA
- SMAD4 (SMAD family member 4): enables, IEA
- CD34 (CD34 molecule): enables, IEA

GO term: sulfate binding
Binding to sulfate, SO4(2-), a negatively charged small molecule.
Identifier: GO:0043199
Parent terms: is a anion binding; is a sulfur compound binding
